GOBP_DNA_DAMAGE_TOLERANCE
Mus musculus, MSigDB 2026.2.Mm, GO biological process

DNA damage tolerance

Exact source: GO:0006301

Members (30):
- Pclaf (PCNA clamp associated factor)
- Zbtb1 (zinc finger and BTB domain containing 1)
- Poli (polymerase (DNA directed), iota)
- Dtl (denticleless E3 ubiquitin protein ligase)
- Poldip2 (polymerase (DNA-directed), delta interacting protein 2)
- Parp10 (poly (ADP-ribose) polymerase family, member 10)
- Polh (polymerase (DNA directed), eta (RAD 30 related))
- Polk (polymerase (DNA directed), kappa)
- Pold3 (polymerase (DNA-directed), delta 3, accessory subunit)
- Pcna (proliferating cell nuclear antigen)
- Vcp (valosin containing protein)
- Polq (polymerase (DNA directed), theta)
- Msh2 (mutS homolog 2)
- Aktip (AKT interacting protein)
- Brca1 (breast cancer 1, early onset)
- Ube2n (ubiquitin-conjugating enzyme E2N)
- Rad18 (RAD18 E3 ubiquitin protein ligase)
- Pold2 (polymerase (DNA directed), delta 2, regulatory subunit)
- Faap20 (Fanconi anemia core complex associated protein 20)
- Sprtn (SprT-like N-terminal domain)
- Primpol (primase and polymerase (DNA-directed))
- Mad2l2 (MAD2 mitotic arrest deficient-like 2)
- Rev1 (REV1, DNA directed polymerase)
- Pole2 (polymerase (DNA directed), epsilon 2 (p59 subunit))
- Poln (DNA polymerase N)
- Ube2v2 (ubiquitin-conjugating enzyme E2 variant 2)
- Pold1 (polymerase (DNA directed), delta 1, catalytic subunit)
- Rev3l (REV3 like, DNA directed polymerase zeta catalytic subunit)
- Ube2b (ubiquitin-conjugating enzyme E2B)
- Ube2v1 (ubiquitin-conjugating enzyme E2 variant 1)
